Transcription factor: ZNF260 (zinc finger protein 260)
Species: Homo sapiens
Database: ChEA3 tissue library, brain
Content: genes co-expressed with the factor in samples of this tissue

Co-expressed genes (300):
CSNK1A1 MMS22L CCNT2 SNRPGP10 AC092646.2 ANKRD10 NHSL1 N4BP2 ZNF644 TAS2R18P EYA3 HMGB1 SUMO1P2 SRSF3 BRS3 MELK IDH1 DMTF1 ZNF286A TCF23 NUSAP1 NBPF14 STXBP4 MORF4L1 RO60
ANP32E CKS2 MARCKS LDHAL6CP ZNF124 EIF4E SARNP NPSR1 TMEM209 SRSF10 CEP192 RP11-368J21.3 CAPZA1 SINHCAF C6orf62 KDM5B TADA1 RAD51AP1 RP11-268I9.1 SRFBP1 TOR1AIP2 SAR1A BMPR1A IGDCC4 DPH6
GNAI3 ARID2 ZPBP2 AEBP2 WTAP SET SRSF6 NBPF19 FAM76A RBMX ARF6 COMMD2 UBE2Q2P2 OR13C1P MRPL42 RP4-635E18.9 RP11-153M7.3 CENPC CKAP2 KRT8P24 GALR1 ZNF566 C1orf56 POLQ CENPK
CCDC18 SYNE2 SNRPE LCOR RTKN2 FNBP1L ELMOD2 DCAF16 TP53 NUP160 LYRM2 CHD7 MIER1 ZNF140 MTF2 MOB1A SEPTIN11 ZNF562 CDC25C STON2 TOX3 STRN3 ORC4 RP11-640M9.4 AC011043.1
LBR FZD3 OCLN VMA21 TECRL SNX6P1 SMC3 HPSE G3BP1 SGO2 DCLRE1C NUP43 UBA3 BUB1B LCORL H2AZ1 NUDT19 SLC30A7 CMTR2 PPP6R3 KIF23 BUB1 SRP9 TSPAN6 PARP15
ERO1A LRP6 CACUL1 BARD1 PBK CASP2 REST KIF14 C18orf54 RANBP17 NBPF10 FAM117B RDH16 G2E3 ZNF626 SALL3 TET1 UBA6 ASB4 SLC22A25 RP11-480D4.4 CTCFL HSPE1-MOB4 XRCC5 PSMA2
STT3A DIS3 RP11-460G11.2 SKIDA1 TGIF1 NONO TMPO WEE1 CTD-2116N17.1 SLC34A2 CBX5 FGD4 PSMA3 IFT81 PPP1CB NPHP3 AC103563.4 TMEM68 CCDC14 RBPJ NANOG GPHB5 PPIP5K2 FAM111A ETNK1
TRA2A TMEM33 EIF2S3 TMSB15A ENAH C4orf46 PTTG1 ZNF662 GTF2IP7 CHURC1-FNTB PRRG4 NUP107 CHP1 REEP3 TRIM59 OSTC PAICS CEP152 MCOLN3 TMEM67 SLC30A2 KIF20B HCAR1 F2RL3 CYSLTR2
RP11-453N18.1 LLPH ECT2 CASP14 MTPAP CCDC38 SMC2 THRAP3 GEN1 IFT74 TMX1 ZNF22 TP53BP1 MKI67 PTEN SHROOM3 TOP2A DDX52 MAPK1IP1L CRACR2A STMN1 MSH2 TLK1 ZNF462 FUBP1
ZNF43 USP6NL BAZ1A SYT14 RP11-1084J3.3 AKAP13 LRRC40 RIN2 MSMO1 IAH1 RAD51B CNOT9 SNX5 HMGN2 REV3L DUSP6 EYS ZNF93 LIN28B ATP6V0D2 ZNF518A RPL31P58 ABCE1 RRM1 PGM3
MDM4 CCDC167 CTD-2554C21.2 ZNF572 GGT6 ZNF714 LARS1 RSPRY1 AC005178.1 MPHOSPH9 NLRP12 POLE2 CST13P DCP2 LSM12 FYB2 CPN2 PTBP2 N4BP2L2 ACVR2B USP3 ZNF660 COPB1 IL12B CHD1
NUP155 NDUFV2P1 EFCAB3 AMD1P4 TTI1 TMEM170A CDH6 ACVR2A EIF1AD TGM7 DDX10 SASS6 EML4 ZFHX4 EXOSC8 TRIM24 PGBD2 FBXO48 CDK1 FDFT1 PRR4 NPHP1 SLC35F1 SNX2 ZKSCAN1
